# chronic periodontitis;

Organism: Homo sapiens
Source: Harmonizome dataset GAD Gene-Disease Associations
Set type: disease
Association: gene-disease associations curated from genetic association studies
Measurement: genetic association by data aggregation from genome-wide association and other genetic association studies

Genes (9):
IL4, AGT, IL18, MMP1, IL1B, TLR4, ACE, PTGS2, AGTR1
